Organism: Schizosaccharomyces pombe
Source: PomBase single-locus phenotype annotations

Genes whose perturbation gives this phenotype (1):
- pyp2 (protein tyrosine phosphatase Pyp2): pyp2deltaUTRs (partial_nucleotide_deletion, Not assayed or wild type, microscopy) PMID:17952063

Phenotype: abnormal mitotic cell cycle regulation during cellular response to rapamycin
A cellular response phenotype observed in the vegetative growth phase of the life cycle in which the regulation of the mitotic cell cycle in response to rapamycin is abnormal.
Identifier: FYPO:0005202
Synonyms: abnormal cell cycle regulation during cellular response to rapamycin; abnormal cell cycle regulation during cellular response to rapamycin during mitotic cell cycle; abnormal mitotic cell cycle regulation during cellular response to rapamycin during vegetative growth; abnormal mitotic cell cycle regulation in response to rapamycin
Parent terms: is a abnormal regulation of mitotic cell cycle; is a abnormal cellular process during vegetative growth
